chemical colitis
Drosophila melanogaster, Alliance of Genome Resources disease annotations

A colitis caused_by introduction of various chemicals.

Identifier: DOID:0060186
Parent terms: is a colitis
Evidence codes: IEA electronic annotation

Associated genes (16):
- nec (necrotic): implicated via orthology, IEA based on SERPINA1 (Hsa)
- Spn27A (Serpin 27A): implicated via orthology, IEA based on SERPINA1 (Hsa)
- Spn28B (Serpin 28B): implicated via orthology, IEA based on SERPINA1 (Hsa)
- Spn28Da (Serpin 28Da): implicated via orthology, IEA based on SERPINA1 (Hsa)
- Spn28Db (Serpin 28Db): implicated via orthology, IEA based on SERPINA1 (Hsa)
- Spn28Dc (Serpin 28Dc): implicated via orthology, IEA based on SERPINA1 (Hsa)
- Spn28F (Serpin 28F): implicated via orthology, IEA based on SERPINA1 (Hsa)
- Spn31A (Serpin 31A): implicated via orthology, IEA based on SERPINA1 (Hsa)
- Spn38F (Serpin 38F): implicated via orthology, IEA based on SERPINA1 (Hsa)
- Spn42Dd (Serpin 42Dd): implicated via orthology, IEA based on SERPINA1 (Hsa)
- Spn43Aa (Serpin 43Aa): implicated via orthology, IEA based on SERPINA1 (Hsa)
- Spn47C (Serpin 47C): implicated via orthology, IEA based on SERPINA1 (Hsa)
- Spn53F (Serpin 53F): implicated via orthology, IEA based on SERPINA1 (Hsa)
- Spn55B (Serpin 55B): implicated via orthology, IEA based on SERPINA1 (Hsa)
- Spn88Ea (Serpin 88Ea): implicated via orthology, IEA based on SERPINA1 (Hsa)
- Spn88Eb (Serpin 88Eb): implicated via orthology, IEA based on SERPINA1 (Hsa)
